Gene set: BT-20
Species: Homo sapiens
Database: Harmonizome dataset COSMIC Cell Line Gene CNV Profiles
Description: Human, Caucasian, breast, carcinoma cell line. Morphology: epithelial-like; species: human, Caucasian female 74 years old; tissue: breast; tumor: carcinoma. (BRENDA Tissue and Enzyme Source Ontology, BTO_0001466)
Set type: cell line
Association: gene-cell line associations by copy number variation of gene across cell lines
Measurement: copy number variation by microarray

High copy number (553):
SFRP2, CDH16, TK2, LRAT, TRIM2, CES4A, MND1, MIR3140, CES3, CES2, NAE1, PRSS48, TMEM131L, SNORD73A, RPS3A, FGB, FGA, FGG, MIR4453HG, DCHS2, CA7, CIAO2B, PDP2, RRAD, CKLF-CMTM1,
TMEM154, CKLF, ARFIP1, TIGD4, TERB1, DYNC1LI2, FHDC1, CMTM4, CMTM2, ANXA2P1, CMTM1, RBM46, CMTM3, FHIP1A, TLR2, RNF175, PLRG1, TMEM167B, SARS1, ILDR1, ENTPD8, PSRC1, TMEM184C, MIR197, IQCB1,
EDNRA, GNAT2, CLIC3, ARRDC1, MIR3621, SYPL2, ABCA2, SPATA42, ZNF484, AKNAD1, RNF224, CIMIP2A, LCNL1, WDR47, TMEM203, PTGDS, ELAPOR1, SCARNA2, LONP2, PHKB, AMPD2, NELFB, LOC100507577, NRARP, SLC34A3,
PSMA5, CELSR2, ZMYND19, NDOR1, GPSM2, EHMT1, SORT1, TPRN, MYBPHL, TUBBP5, FGD3, LRRC26, CDH5, TOR4A, MRPL41, GNAI3, BICD2, TAF13, NOXA1, PNPLA7, ANKRD19P, ARHGAP10, SSNA1, PAXX, EXD3,
ABCC12, ABCC11, EAF2, EPS8L3, ANAPC2, TUBB4B, GOLGB1, LINC00920, SLC15A2, BEAN1, CACNA1B, AMIGO1, NSMF, CLCC1, MIR548AE2, MIR602, GSTM2, STPG3, ATXN7L2, CYB561D1, CFAP276, GPR61, GSTM5, GSTM4, GSTM3,
RNF208, GRIN1, LINC02908, SAPCD2, DPP7, CENPP, SLC16A1, NPDC1, UAP1L1, LOC100128361, IPPK, STAG3L4, FUT7, ITFG1, STXBP3, MAN1B1, SIAH1, ENTPD2, DCLK2, AKR7A2P1, SRGAP2D, LINC00426, LINC00544, MEDAG, HSD3B1,
N4BP1, LOC643441, LINC02167, WNT2B, ST7L, TEX26, LINC00398, TYW1, RXFP2, H2BP1, MIR4256, ALOX5AP, KATNAL1, HMGB1, TAFA3, TEX26-AS1, FCGR1BP, PPM1J, HSD3BP4, FNDC7, B3GLCT, LRIG2, PMS2P4, MIR4650-2, HSPH1,
RUMY2, RHOC, HSD3B2, LINC00297, LINC00622, CTTNBP2NL, RNA5SP411, ZNF697, MIR320B1, FZD8, HAO2, CD101, ATP1A1, CD2, GJD4, SYT6, SPAG17, SLC22A15, TTF2, NOTCH2, CCNY, ADAM30, MAN1A2, VANGL1, REG4,
NHLH2, PTGFRN, NGF, NBPF7P, CASQ2, TRIM45, WDR3, VTCN1, GDAP2, MIR942, WARS2, HMGCS2, TSPAN2, TSHB, MAB21L3, PHGDH, TBX15, TRIM33, PHTF1, DCLRE1B, SIKE1, DENND2C, PTPN22, AMPD1, AP4B1-AS1,
BCL2L15, NRAS, CSDE1, OLFML3, RSBN1, BCAS2, MAGI3, SYCP1, HIPK1, AP4B1, LOC283914, LOC100130849, MIR3147, GUSBP10, ZNF716, DKFZp434L192, LOC650226, MIR4283-1, CCT6A, PSPH, NUPR2, SNORA15, PHKG1, SUMF2, CHCHD2,
ZNF713, NIPSNAP2, MRPS17, SEPTIN14, SNORA22, PLEKHG4B, VOPP1, LRRC14B, SRD5A1, NSUN2, SLC12A7, NKD2, EXOC3-AS1, CCDC127, AHRR, MIR4635, SEC61G, MIR4457, IRX2, IRX4, SDHA, PDCD6, UBE2QL1, IRX2-DT, CLPTM1L,
LOC100506688, LANCL2, SLC9A3-OT1, SLC9A3, CEP72, MIR4277, LOC100996325, SLC6A19, MIR4454, MIR4456, EXOC3, LINC02145, TPPP, TRIP13, MRPL36, MED10, NDUFS6, LPCAT1, ADAMTS16, TERT, IRX1, CFAP90, SLC6A18, SDHAP3, LOC728613,
EGFR-AS1, SLC6A3, EGFR, MARCHF6, ROPN1L-AS1, ZDHHC11, DAP, ATPSCKMT, CCT5, CMBL, ANKRD33B, FASTKD3, ROPN1L, MTRR, LOC729506, DROSHA, C5orf22, MIR4636, MIR4458, TARS1, SNORD123, LOC340113, RXFP3, SEMA5A, TAS2R1,
SUB1, NPR3, AMACR, C1QTNF3, SLC45A2, DNAH5, ANKH, OTULINL, SLC1A3, SPEF2, MIR4637, IL7R, LOC100130744, TRIO, LOC646719, NIPBL, CAPSL, UGT3A1, MIR580, RANBP3L, LMBRD2, SKP2, FBXL7, UGT3A2, BRIX1,
RAI14, DNAJC21, RAD1, PRLR, AGXT2, TTC23L, CDH1, CDH3, SLC39A14, PPP3CC, PHYHIP, POLR3D, PDXDC2P-NPIPB14P, TANGO6, PIWIL2, BMP1, MIR320A, PDPR, MIR1972-1, PHAF1, CBFB, HPR, MIR328, FHOD1, CHST4,
SLC7A6, GUCY1A1, PDF, SNORD111B, ZNF23, SLC9A5, FBXL9P, ZNF19, COG8, EDC4, IST1, LOC100506083, SMPD3, NFATC3, NPY2R, SH3D19, ESRP2, ST3GAL2, RAPGEF2, E2F4, VPS4A, DDX19A, DDX19B, LCAT, SNORD71,
PLEKHG4, NUTF2, KCTD19, PHLPP2, AP1G1, SF3B3, MIR140, EXOC3L1, CLEC18A, CHTF8, SLC7A6OS, FBXW7, ATP6V0D1, TMED6, DHODH, ZFP90, CALB2, MATCAP1, HAS3, AARS1, SNTB2, SNORA70D, TRADD, NOL3, ZNF821,
NIP7, TMEM208, C16orf86, CLEC18C, MAB21L2, RANBP10, IL34, PSKH1, PLA2G15, CENPT, DHX38, CTCF, TAT, UTP4, TERF2, SLC12A4, B3GNT9, DDX28, PARD6A, ENKD1, NRN1L, TXNL4B, COG4, HSD11B2, FCSK,
MARVELD3, HSF4, ELMO3, ACD, AGRP, ZDHHC1, DPEP2, PRMT7, THAP11, MAP9, FBXL8, TSNAXIP1, CTRL, SNORD111, DPEP3, HP, LRRC36, ATXN1L, PKD1L3, PSMB10, RIPOR1, CARMIL2, GFOD2, TPPP3, EXOSC6,
MTSS2, EEF1DP3, CYB5B, NR3C2, C8G, MIR4799, FBXW5, WWP2, NOB1, HACE1, GSTM1, PMFBP1, MAF, NFAT5, VAC14-AS1, LCN12, VAC14, MIR1538, NQO1, WWOX, LRBA, CLEC18B, PSMD7, ZNRF1, MLKL,
CHST6, TMEM170A, TRAF2, ADAT1, LOC283922, CFDP1, RFWD3, GABARAPL2, ZFP1, BCAR1, GLG1, LDHD, CTRB1, CTRB2, SPATA19, ZFHX3, CALN1, FA2H, LOC100506172, TMEM231, CAPZA1, WDR59, CHST5, TERF2IP, HCCAT5,
USPL1, UBE2MP1, MOV10, KARS1, EMBP1, CD58, IGSF3, CNTNAP4, TENT5C, HYDIN, LOC100130700, LOC146481, ZNF479, TENT4A, MIR4278, LOC442132, BRD9, ADCY2, MTMR12, ZFR, MIR4279, ADAMTS12, LOC285692, PDZD2, GOLPH3,
CTNND2, CDH6, CDH9

Low copy number (14):
- FOXD4 (forkhead box D4)
- ZNG1A (Zn regulated GTPase metalloprotein activator 1A)
- DOCK8 (dedicator of cytokinesis 8)
- DMRT1 (doublesex and mab-3 related transcription factor 1)
- DOCK8-AS1 (DOCK8 antisense RNA 1)
- KANK1 (KN motif and ankyrin repeat domains 1)
- SIGLEC14 (sialic acid binding Ig like lectin 14)
- MACROD2 (mono-ADP ribosylhydrolase 2)
- MACROD2-AS1 (MACROD2 antisense RNA 1)
- LOC391322 (D-dopachrome tautomerase-like)
- GSTTP2 (glutathione S-transferase theta pseudogene 2)
- GSTT1 (glutathione S-transferase theta 1)
- HCG4B (HLA complex group 4B)
- ALG1L2 (ALG1 chitobiosyldiphosphodolichol beta-mannosyltransferase like 2)
